Organism: Homo sapiens
Source: miEAA, GO Annotations indirect mature

microRNAs (21):
- hsa-let-7a-5p
- hsa-let-7b-5p
- hsa-miR-16-5p
- hsa-miR-17-3p
- hsa-miR-185-3p
- hsa-miR-25-3p
- hsa-miR-29b-3p
- hsa-miR-331-3p
- hsa-miR-369-3p
- hsa-miR-374a-5p
- hsa-miR-374b-5p
- hsa-miR-374c-5p
- hsa-miR-4508
- hsa-miR-5692b
- hsa-miR-5692c
- hsa-miR-6090
- hsa-miR-655-3p
- hsa-miR-6829-5p
- hsa-miR-744-5p
- hsa-miR-877-3p
- hsa-miR-92a-3p

microRNA set: RNA polymerase II C-terminal domain phosphoserine binding (GO:1990269)
